ZNF503 (zinc finger protein 503)
Homo sapiens, ChEA3 tissue library, heart

Content: genes co-expressed with the factor in samples of this tissue

Co-expressed genes (300):
BLOC1S4, NOG, MSX2, BAMBI, MVK, TSEN34, SAMD11, TMEM51, CASKIN1, PCDHA12, POLR2E, AGBL5, B3GALT6, ZNF428, ABT1, PTRHD1, CALY, CNP, PTPMT1, HS3ST3A1, CBARP, TIMM29, GPR37, SMAD6, ARID3A,
GID8, CFAP90, SLC19A1, PCDHA5, KCNMB4, SELENOH, FZD2, SHROOM2, EPSTI1, TSPAN6, QPRT, PKIB, PROSER2, MED15P9, NUDT17, GPR62, NPC2, FERMT1, MAGEH1, EPPK1, TXNDC17, RSPO2, CLUL1, PCDHB2, TMEM200B,
CMTM7, ZNF497, GATA5, TRMT112, P2RY11, XKR6, AP4M1, SLC29A4, RBM15B, RPS14, TPSG1, ZNF689, RAE1, NICOL1, TMEM183A, RSPH9, SRP14, RPL36A, TP53RK, EME2, SUMO2, APC2, ARL4D, CORT, HUNK,
RPL41, RPS28, EME1, DENND1A, PANX2, HNRNPA0, GATC, LRRN4, EMC8, DRC12, RAD9A, TMEM97, RPLP1, PRICKLE4, PCDHA10, RPL37, FOXQ1, SYCE1L, ZNRF3, TBCA, NSUN5, TMEM98, SEPTIN6, IGDCC3, SST,
SERP1, KHSRP, RPS19, NDN, TMEM92, DMRTA1, RPL36, CDKN1C, LSM8, GRIN3B, SPINT2, TMEM229A, LRRC41, GCC1, TMEM79, KIF26B, RPS26, BRF2, ERG28, NSUN5P2, RPL31, DALRD3, SLC30A8, C1orf56, FBXO17,
LMO4, SAMD14, SNRPB2, RPS23, GGACT, ENY2, CXCL14, YIPF2, NOL7, ZNF771, JAGN1, ELAVL2, XXYLT1, DPP10, RPL35A, SKP2, LENG9, PITX1, DEGS2, B3GNT4, RPS27A, CFL1, MEA1, RP4-583P15.15, TOMM22,
RAB8A, NECTIN4, CDH3, FOXF1, BASP1, RNF8, DLX3, LCMT2, BCL11B, CATSPERH, LRRC56, RPL34, SH2D7, ELOVL4, GS1-393G12.13, ANO7, CCDC102A, CSNK2B, FOXP3, ARG2, RNASEK-C17orf49, BMP2, HNRNPF, NKAIN4, NUDCD2,
EIF5AL1, IRX2, TFAP2A, EID2, LRRC75A, H3-3A, PNMA8B, UBE2R2, CENPW, GTF2IRD1P1, SRP72, HPCA, BEX5, CENATAC, NUDT5, NKX2-6, KANK4, FSCN3, SVBP, FDFT1, LSM4, ARL3, AC009245.3, ATP6V1C2, TCEAL9,
CDCA4, RPL15, UBA52, POLR3H, CIMIP2A, CCDC74BP1, CNTD1, HOXA13, MARCKS, NACA4P, OPN3, SNRPF, GLCCI1, MIF4GD, NEUROD1, RPL38, GSTA2, MTATP8P1, EIF2AK1, CTD-2192J16.22, UQCC6, CST4, MMACHC, TTC22, FGF23,
RP11-758I14.3, RP11-561B11.2, UNC93A, CAMLG, CAPN12, XAGE2, P3H4, POU5F1B, RPL37A, LRRC1, PDZD7, DDTL, EGFL6, S1PR5, RP11-290O12.1, DLX5, ZBED2, RPL23AP57, CRH, TVP23A, PDCD2, JPT1, STK24, SUPT3H, C6orf120,
DOC2A, GJB1, EGFL8, SDK2, PCDHA11, RP11-468E2.2, RPA3, HDAC2, CYB5A, SNRPG, S100Z, LRFN1, ERP29, C1orf35, CLDN10, TMEM223, GPR87, APOC1P1, MIR1915HG, LEF1, SLC6A15, NSA2, PSMA7, RPL10AP6, CYTH2,
C1QTNF4, RP11-312J18.5, RP11-356M20.2, PFDN4, RP11-341N2.5, GPR83, COMMD6, KMO, XXBAC-BCX105D18.9, IRF2BPL, TMEM161A, METTL9, TSPYL3, HINT1, SMARCA4, MESD, TBX4, GPR37L1, CLEC1B, PLD4, RPS2P7, C12orf75, RNF39, IL18BP, ANP32B
